Human Exc L5 THEMIS LINC01116
Homo sapiens, Enrichr library Allen Brain Atlas 10x scRNA 2021

Set type: marker genes of a cell type
Resource: https://portal.brain-map.org/

Up-regulated or higher (2315):
AAGAB, AARS1, AATF, ABCA11P, ABCA7, ABCB6, ABCB7, ABCB9, ABCC1, ABCC10, ABCC8, ABCD2, ABCD3, ABCD4, ABCE1, ABCF2, ABHD10, ABHD12, ABHD13, ABHD17B, ABHD17C, ABHD3, ABHD5, ABLIM3, ABRAXAS2,
ACAA1, ACAD10, ACAD8, ACADSB, ACADVL, ACAT1, ACIN1, ACO1, ACOT13, ACOT7, ACOT8, ACOX3, ACP1, ACP6, ACTL6B, ACTN4, ACTR1A, ACTR1B, ACTR3, ADAM19, ADAM20, ADAM20P1, ADAM32, ADAM9, ADAMTS13,
ADCY5, ADCY6, ADGRA1, ADIPOR2, ADPGK, ADRB1, AFG2B, AFG3L2, AGAP4, AGAP6, AGK, AGO2, AGPAT5, AIFM3, AK2, AK6, AKAP19, AKAP8, AKIRIN1, ALDH3A2, ALDH8A1, ALG11, ALG12, ALG14, ALG5,
ALG8, ALKBH1, ALKBH3, ALOX12-AS1, ALOX12P2, AMD1, AMMECR1L, AMZ2, ANAPC1, ANAPC7, ANGEL1, ANGEL2, ANKDD1A, ANKRD13A, ANKRD13D, ANKRD16, ANKRD20A1, ANKRD20A11P, ANKRD20A4P, ANKRD20A5P, ANKRD20A8P, ANKRD40, ANKRD42, ANKRD46, ANXA11,
ANXA6, AP2A1, AP2A2, AP3D1, AP4E1, AP5Z1, APBB3, APEX1, API5, APIP, APOOL, APRG1, APTX, AQP11, AQR, AREL1, ARFIP1, ARFRP1, ARHGAP10, ARHGAP26-AS1, ARHGAP27P1, ARHGEF18, ARHGEF33, ARID3B, ARL14EP,
ARL5A, ARL6IP4, ARL6IP6, ARMC1, ARMC10, ARMCX3, ARMH1, ARPC1A, ARSA, ARSB, ARV1, ASB7, ASCC2, ASPNAT, ASPSCR1, ASRGL1, ATAD5, ATF4, ATF6B, ATG10, ATG12, ATG16L1, ATG4B, ATG4D, ATL3,
ATP11A, ATP13A1, ATP5F1A, ATP5F1C, ATP5F1D, ATP5IF1, ATP5MC1, ATP5MG, ATP5MK, ATP5PD, ATP5PF, ATP6AP1L, ATP6V0A2, ATP6V0B, ATP6V1E1, ATP8B2, ATPAF1, ATPSCKMT, ATXN2L, AUP1, AVEN, AZI2, BAAT, BABAM1, BAG5,
BANP, BAZ1B, BBOF1, BBS2, BBS5, BCAN, BCAR1, BCCIP, BCL2L1, BCL2L13, BCLAF3, BDNF-AS, BFAR, BICRA, BID, BIRC2, BIRC6-AS2, BLMH, BLOC1S6, BLZF1, BMS1, BMS1P4, BOLA3, BORCS5, BRAP,
BRAT1, BRCC3, BRD7, BRD9, BRF1, BRIX1, BRK1, BRMS1L, BRSK1, BRSK2, BTBD1, BTN2A1, BUB3, BZW2, C19orf47, C1D, C1orf50, C1orf52, C1orf56, C1QTNF3-AMACR, C2orf42, C2orf76, C4orf33, C5orf15, C5orf22,
C6orf136, C6orf163, C6orf89, C9orf78, C9orf85, CA5B, CA5BP1, CAAP1, CAB39L, CACNG7, CALCOCO1, CALU, CAMLG, CAMTA2, CAPN1, CAPN10, CAPRIN1, CARD19, CARF, CARMIL2, CARS1, CARS2, CASC15, CASC2, CASC3,
CATSPERE, CBL, CBY1, CC2D1A, CCDC125, CCDC126, CCDC146, CCDC149, CCDC18, CCDC47, CCM2, CCNK, CCNL1, CCNL2, CCNT1, CCNT2-AS1, CCNYL1, CCS, CCT3, CCT6A2P, CCT6A3P, CCZ1B, CD163L1, CD2AP, CD59,
CDADC1, CDC123, CDC16, CDC25B, CDC37, CDC42BPB, CDC42SE1, CDC50A, CDH26, CDK5RAP1, CDK5RAP3, CDK7, CDKL2, CDKL3, CDS2, CDV3, CEBPZ, CENPV, CENPW, CEP104, CEP120, CEP15, CEP152, CEP162, CEP20,
CEP250, CEP295, CEP57L1, CEP76, CEP83, CEP85, CEPT1, CETN3, CFAP263, CFAP91, CFDP1, CFL1P1, CHCHD7, CHD1L, CHD4, CHD8, CHFR, CHGB, CHIC2, CHMP2B, CHMP4B, CHMP7, CHP1, CHTOP, CHUK,
CIAO1, CIAO2B, CIAPIN1, CIBAR1, CIBAR1-DT, CILK1, CIZ1, CKAP2, CKMT1A, CKMT1B, CLASRP, CLCN7, CLHC1, CLIC2, CLINT1, CLN5, CLPB, CLPTM1, CLPX, CLUHP3, CLYBL, CMAS, CMPK1, CMTM6, CMTR1,
CNBP, CNEP1R1, CNIH4, CNOT10, CNOT7, CNOT9, CNTNAP1, CNTRL, COG3, COG4, COG7, COL28A1, COL7A1, COLGALT1, COMMD6, COMMD9, COPB1, COPG2, COPS2, COPS4, COPS5, COPS8, COPS9, COPZ1, COQ10B,
COQ2, COTL1, COX10, COX11, COX14, COX19, COX5B, COX6B1, COX7A2, CPNE1, CPNE3, CPO, CPPED1, CPSF2, CPT1C, CRELD1, CRELD2, CREM, CRISPLD1, CRK, CRLS1, CROCCP3, CRTC1, CRYZL1, CS,
CSDC2, CSNK2B, CSRNP2, CSRP2, CSTF2, CTBP1, CTBP2, CTDSPL2, CTNNBL1, CTSA, CTSB, CTTNBP2NL, CUL2, CWC15, CWC22, CWF19L1, CWF19L2, CYB561, CYB5A, CYB5B, CYP2U1, CYP4F35P, CYP4X1, DAB2IP, DAG1,
DALRD3, DAZAP1, DBT, DCAF13, DCAF17, DCAF7, DCP1A, DCPH1, DCT, DCTN2, DCTN4, DCTN5, DCTN6, DCUN1D2, DDOST, DDX18, DDX21, DDX25, DDX31, DDX3X, DDX42, DDX46, DDX50, DDX51, DDX55,
DEAF1, DEF8, DELE1, DENND10, DENND4B, DESI2, DFFB, DGCR2, DGCR8, DGKQ, DGLUCY, DGUOK, DHDDS, DHRSX, DHTKD1, DHX30, DHX33, DHX35, DHX57, DHX8, DIABLO, DIAPH1, DIDO1, DIRAS1, DIS3,
DLAT, DLEU7, DNAAF10, DNAI4, DNAI7, DNAJA2, DNAJB11, DNAJB4, DNAJC11, DNAJC18, DNAJC21, DNAJC24, DNAJC3, DNAJC5, DNAJC7, DNAJC8, DNAL1, DNASE1, DNHD1, DNM2, DNMT1, DPH7, DPM1, DPP10-AS1, DPP7,
DPY19L2P2, DRAP1, DRG1, DRG2, DROSHA, DSTYK, DTX3, DUS1L, DUSP12, DUSP22, DUT, DYNLT2B, DYSF, DZANK1, E2F4, E2F6, EAF1, ECHDC1, ECHDC2, ECSIT, EDC3, EDC4, EDEM1, EDRF1, EED,
EEF1AKMT2, EEFSEC, EFCAB11, EFCAB5, EFCAB6, EFL1, EGLN1, EIF1AX, EIF2A, EIF2AK2, EIF2AK3, EIF2B1, EIF2B3, EIF2D, EIF2S1, EIF2S2, EIF3A, EIF3B, EIF3E, EIF3K, EIF4E, EIF4E3, EIF4EBP2, EIF4ENIF1, EIF4H,
EIF5B, EIPR1, ELMOD2, ELMOD3, ELOA, ELOA-AS1, ELOF1, ELOVL7, ELP3, ELP6, EMC1, EMC2, EMC3, EML2, ENPP5, ENTPD4, ENTR1, EP400P1, EPDR1, EPHB2, EPM2A, ERCC3, ERCC4, ERCC6, ERG28,
ERGIC1, ERGIC2, ERI1, ERI3, ERICH1, ERLIN1, ERN1, ERRFI1, ERVK13-1, ESRRA, ETF1, ETFA, EVI5L, EXD2, EXOC3, EXOG, EXOSC1, EXTL1, EZH1, FAF2, FAHD2A, FAHD2B, FAM114A2, FAM120C, FAM131A,
FAM153A, FAM162A, FAM177A1, FAM193B, FAM20B, FAM216A, FAM217B, FAM219A, FAM221A, FAM229B, FAM234A, FAM234B, FAM43A, FAM53B, FAM66C, FAM66D, FAM76A, FAM8A1, FAM91A1, FAM95C, FAN1, FANCM, FANK1, FASTKD2, FBH1,
FBRSL1, FBXL12, FBXL15, FBXO16, FBXO25, FBXO3, FBXO31, FBXO36, FBXO38, FBXO4, FBXO7, FBXW2, FBXW5, FBXW8, FCF1, FDX1, FERRY3, FGF9, FH, FHIP2B, FIG4, FKBP15, FLACC1, FLCN, FLJ33534,
FLJ39080, FLOT1, FLVCR1, FLYWCH1, FMNL1, FMO5, FMR1, FOXK1, FRA10AC1, FRG1, FRMD8, FTCDNL1, FXN, FXR2, FYTTD1, FZD6, G3BP1, GAA, GABARAP, GABPB1, GABPB2, GAK, GALNT16, GARRE1, GARS1,
GART, GAS5, GAS6, GATC, GCLM, GCNA, GDAP2, GDE1, GDI2, GEMIN5, GEN1, GFM1, GFM2, GFRA2, GGA3, GGPS1, GID8, GIGYF1, GIPC1, GIPC2, GK, GLB1L3, GLDC, GLE1, GLIS1,
GLO1, GLRX, GLRX3, GLRX5, GLS2, GLT1D1, GLT8D1, GLYR1, GMPS, GNA12, GNAI3, GNB3, GNL1, GNL3L, GNPAT, GNPDA1, GNPDA2, GNPTG, GOLGA1, GOLGA2, GOLGA3, GOLGA6L9, GOLGA7, GOSR1, GOSR2,
GPAA1, GPCPD1, GPHRA, GPHRB, GPR107, GPR135, GPR162, GPR61, GPR75-ASB3, GPRASP3, GRAMD1A, GRAMD4, GRB2, GRHPR, GRIK5, GRIPAP1, GSDMB, GSTCD, GSTK1, GSTO2, GTF2E2, GTF2H1, GTF2H2, GTF2H3, GTF3A,
GTF3C2, GTF3C3, GTPBP4, GXYLT1, GXYLT1P3, GYG1, HACD2, HADHA, HADHB, HAPSTR1, HARS1, HAT1, HCFC2, HDAC10, HDAC3, HDAC6, HDDC2, HDHD2, HDIP1, HDLBP, HDX, HEATR1, HEATR3, HEATR4, HEATR5A,
HECTD2-AS1, HELB, HELQ, HERC2P2, HEXB, HEXD, HGS, HHIP, HIF1AN, HIGD1A, HINFP, HIPK3, HM13, HMGXB3, HMOX2, HNRNPF, HNRNPH3, HNRNPL, HNRNPM, HPF1, HPS5, HSCB, HSF2, HSF4, HSPA14,
HSPD1, HTATIP2, HYLS1, HYOU1, IAH1, IARS2, ICE2, IDE, IDH1, IFFO1, IFFO2, IFNAR2, IFNGR1, IFRD1, IFT140, IFT25, IFT38, IFT52, IFT54, IFT56, IFT74, IFT81, IFT88, IGBP1, IGF2R,
IGFL2, IKBKB, IL10RB, IL17D, ILKAP, ILRUN, IMMP1L, IMPA1, INIP, INSIG2, INTS1, INTS11, INTS15, INTS2, INTS3, INTS8, INTS9, INTU, IP6K2, IPO8, IPPK, IQCE, IQCH-AS1, IQCK, IRF2,
IRS2, ISCA1, IST1, ITGA7, ITGAE, ITGAV, ITGB1, ITPA, IWS1, JAKMIP2-AS1, JAKMIP3, JAZF1-AS1, JCAD, JKAMP, JOSD1, KANSL2, KANSL3, KANTR, KAT14, KAT2A, KAT8, KATNAL2, KATNIP, KBTBD12, KBTBD3,
KCNA2, KCNK9, KCNQ1, KCTD18, KCTD20, KCTD9, KDELR2, KDM2B, KDM3B, KDM5C, KGD4, KHDC4, KIAA0753, KIAA1586, KIAA2013, KIF27, KIF3B, KIF5A, KIF9, KIFBP, KLC4, KLF13, KLF3, KLF9, KLHDC1,
KLHDC4, KLHL20, KLHL22, KLHL28, KLHL36, KMT2D, KNDC1, KRABD5, KRR1, KRT10, KYAT1, L3HYPDH, LANCL2, LARP4, LARS2, LBR, LEMD2, LEO1, LEPR, LEPROTL1, LETM1, LGALS8, LHPP, LIN9, LINC00240,
LINC00623, LINC00630, LINC00641, LINC00665, LINC00685, LINC00937, LINC01060, LINC01128, LINC01252, LINC03124, LMAN1, LMAN2L, LMBR1L, LMLN, LMTK1, LOC100129100, LOC100129361, LOC100130207, LOC100130357, LOC100130691, LOC100130950, LOC100132352, LOC100287290, LOC100288152, LOC100288974,
LOC100505715, LOC100505797, LOC100506076, LOC100506124, LOC100506393, LOC100506603, LOC100506753, LOC100506844, LOC100506860, LOC100506974, LOC100507387, LOC100630923, LOC100996724, LOC100996732, LOC101060026, LOC101926915, LOC101926935, LOC101926943, LOC101927060, LOC101927080, LOC101927086, LOC101927151, LOC101927178, LOC101927268, LOC101927400,
LOC101927435, LOC101927568, LOC101927756, LOC101927805, LOC101928020, LOC101928095, LOC101928217, LOC101928236, LOC101928307, LOC101928436, LOC101928464, LOC101928524, LOC101928704, LOC101928816, LOC101928963, LOC101928981, LOC101929047, LOC101929227, LOC101929534, LOC101929710, LOC101929767, LOC101929959, LOC101930010, LOC101930026, LOC101930091,
LOC101930100, LOC102606465, LOC102723412, LOC102723670, LOC102723694, LOC102724058, LOC102724416, LOC102724530, LOC102724832, LOC102724923, LOC105369147, LOC105369166, LOC105369172, LOC105369197, LOC105369223, LOC105369336, LOC105369503, LOC105369636, LOC105369669, LOC105369760, LOC105369825, LOC105369862, LOC105369890, LOC105370354, LOC105370461,
LOC105370462, LOC105370504, LOC105370541, LOC105370550, LOC105370555, LOC105370556, LOC105370848, LOC105371084, LOC105371240, LOC105371308, LOC105372003, LOC105372142, LOC105372321, LOC105372421, LOC105372481, LOC105372521, LOC105372734, LOC105372752, LOC105372754, LOC105372778, LOC105373204, LOC105373456, LOC105373568, LOC105373608, LOC105373760,
LOC105373796, LOC105373850, LOC105374168, LOC105374493, LOC105374494, LOC105374505, LOC105374567, LOC105374618, LOC105374650, LOC105374676, LOC105374718, LOC105374778, LOC105374867, LOC105375062, LOC105375079, LOC105375167, LOC105375254, LOC105375337, LOC105375490, LOC105375660, LOC105375666, LOC105375689, LOC105375724, LOC105375943, LOC105375967,
LOC105376025, LOC105376050, LOC105376054, LOC105376055, LOC105376060, LOC105376870, LOC105376956, LOC105377132, LOC105377202, LOC105377211, LOC105377484, LOC105377547, LOC105377591, LOC105377968, LOC105377970, LOC105377989, LOC105377990, LOC105377994, LOC105378083, LOC105378157, LOC105378209, LOC105378267, LOC105378404, LOC105378663, LOC105378877,
LOC105379165, LOC105379173, LOC105379193, LOC105379219, LOC105379252, LOC202181, LOC284581, LOC339874, LOC400706, LOC403323, LOC643201, LOC654841, LOC727925, LOC728323, LOC728613, LOC730100, LOC730268, LONRF1, LPXN, LRP1, LRP3, LRP4, LRRC20, LRRC37B, LRRC40,
LRRC47, LRRC4B, LSG1, LSM5, LSM8, LTA4H, LTO1, LTV1, LYG2, LYNX1, LYPLA1, LYRM1, LZTR1, MADD, MAK, MALAT1, MALSU1, MAN2A2, MAN2C1, MANSC1, MAP1LC3B, MAP2K3, MAP2K6, MAP3K12, MAP3K21,
MAP3K3, MAPDA, MAPRE3, MARCHF2, MARCHF5, MARK2, MARK4, MARS1, MATK, MAVS, MBD1, MBD2, MBTPS2, MCCC2, MCF2, MCM3AP, MCMBP, MCOLN1, MDM2, ME2, MEA1, MEAF6, MEAK7, MECR, MED1,
MED17, MED25, MED31, MED4, MED6, MED7, MEG8, MEG9, MEST, METTL21A, METTL2B, METTL3, METTL4, METTL6, MFSD1, MGC72080, MIB2, MID2, MIEN1, MIER3, MIGA2, MIOS, MIPEPP3, MIR646HG, MITD1,
MKKS, MKNK1, MKRN2, MLF1, MLF2, MLH1, MMS19, MNT, MOCS2, MOGS, MORC2, MORC3, MPC2, MPG, MPHOSPH10, MPHOSPH6, MPP1, MPPE1, MPV17, MREG, MRI1, MRNIP, MRPL1, MRPL13, MRPL15,
MRPL22, MRPL3, MRPL32, MRPL35, MRPL38, MRPL39, MRPL42, MRPL45P2, MRPL48, MRPL55, MRPS11, MRPS16, MRPS21, MRPS25, MRPS27, MRPS28, MRPS30, MRPS31, MRPS5, MRRF, MRS2, MSH4, MSL2, MSRB3, MTAP,
MTERF4, MTFMT, MTFR1, MTG1, MTG2, MTHFD1, MTHFD2L, MTHFR, MTIF3, MTM1, MTMR4, MTO1, MTRF1, MTRR, MTX3, MYL6, MYNN, MYO15A, MYO19, MZF1, NAA10, NAA50, NAAA, NAE1, NARF,
NARS1, NARS2, NASP, NAT10, NAT9, NBN, NBPF11, NCBP3, NCK1, NCLN, NCOA5, NCR3LG1, NCS1, NDST1, NDUFA1, NDUFA9, NDUFAB1, NDUFAF5, NDUFAF7, NDUFB1, NDUFB3, NDUFB6, NDUFB9, NDUFS6, NDUFS7,
NDUFV1, NDUFV2, NDUFV3, NECAB3, NEFH, NEIL1, NEK4, NEU3, NEURL1, NEXN, NF2, NFATC2IP, NFATC3, NFE2L1, NFE2L2, NFIC, NFKBIZ, NFS1, NFU1, NFXL1, NFYB, NFYC, NHLH1, NHLRC2, NHLRC3,
NIPA1, NKIRAS1, NMD3, NME3, NME4, NMNAT1, NOC2L, NOC3L, NOL11, NOL6, NOL9, NOM1, NONO, NOP58, NOSIP, NPAT, NPHP4, NPIPA1, NPLOC4, NPRL3, NSRP1, NSUN2, NSUN4, NUDC, NUDCD1,
NUDT5, NUDT9, NUFIP1, NUMA1, NUP155, NUP160, NUP188, NUP214, NUP42, NUP50, NUP54, NUP98, NUS1, NVL, NXPE3, ODF2, OGDHL, OGFR, OIP5-AS1, OPA3, OSBP, OSBPL11, OSTM1, OTUB1, OTUD6B,
OTUD6B-AS1, OTULIN, P3H1, P3H3, P4HB, PA2G4, PAAF1, PABPC1, PACS2, PAGR1, PAK2, PANK1, PAPOLG, PARD6B, PARG, PARGP1, PARL, PARN, PARP6, PARVA, PASK, PC, PCF11, PCGF3, PCGF6,
PCID2, PCNT, PCTP, PCYT1A, PDCD11, PDCD7, PDE6B, PDE6D, PDIK1L, PDK1, PDZD7, PECR, PER1, PEX1, PEX11B, PEX14, PEX2, PEX5, PFDN4, PFKFB3, PGAP2, PGBD1, PGK1, PGM3, PGP,
PGPEP1, PGS1, PHAF1, PHC1, PHF8, PHKG2, PI4K2A, PICK1, PIGB, PIGF, PIGL, PIGQ, PIGZ, PIK3R4, PILRA, PIN1, PINX1, PIP5K1C, PISD, PITPNA, PITRM1, PKD1P1, PKD1P6, PKN2-AS1, PKNOX1,
PLA2G4C, PLAA, PLAAT1, PLEKHA2, PLEKHA3, PLEKHA8, PLEKHM1, PLGRKT, PLXNA1, PMM1, PMM2, PMPCA, PMPCB, PMS2, PMS2P5, PNMA1, PNMA3, PNN, POC1B, POFUT3, POGK, POGLUT1, POLDIP2, POLG, POLG2,
POLH, POLR1A, POLR1C, POLR1HASP, POLR2E, POLR2J3, POLR2K, POLR3C, POLR3F, POMGNT1, POMP, POMT1, POP1, POPDC3, POU6F1, PPA1, PPFIA4, PPIEL, PPIL2, PPIL3, PPIL4, PPM1D, PPP1CC, PPP1R12C, PPP1R7,
PPP2CA, PPP2R1B, PPP2R2D, PPP2R3C, PPP2R5B, PPP2R5D, PPP4R2, PPP4R3A, PRCP, PRDM10, PRH1-PRR4, PRKAA1, PRKAB2, PRKCSH, PRKCZ, PRKD3, PRKRA, PRMT7, PRMT9, PRORP, PRPF18, PRPF3, PRPF31, PRPF39, PRPF6,
PRR3, PRRC2A, PRRT2, PRRT3, PRSS23, PRTFDC1, PSAT1, PSD, PSMA2, PSMA3, PSMA6, PSMB1, PSMB7, PSMC1, PSMC2, PSMC6, PSMD11, PSMD12, PSMD4, PSMD5, PSMD6-AS2, PSMD9, PSPH, PTGR1, PTP4A2,
PTPDC1, PTPN18, PTPRU, PUM3, PUS1, PUS10, PUS7, PXYLP1, PYGB, PYROXD1, QRICH1, QTGAL, QTRT1, R3HCC1L, RAB10, RAB11A, RAB12, RAB14, RAB21, RAB2B, RAB5A, RAB9A, RABEPK, RABGGTB, RABL2A,
RABL6, RAD17, RAD52, RAD54B, RAI1, RALGDS, RALY, RANBP1, RANBP10, RANGAP1, RARS1, RASGEF1A, RASSF4, RASSF5, RBBP4, RBBP5, RBBP7, RBBP8, RBIS, RBKS, RBM10, RBM11, RBM17, RBM19, RBM27,
RBM28, RBM3, RBM41, RBMX, RBSN, RC3H2, RCL1, RCOR1, RECQL, RELL2, RER1, RESF1, RETREG3, REX1BD, REXO2, RGL2, RGN, RGS11, RHBDD1, RHBDL1, RHOT2, RIDA, RIMKLA, RIMOC1, RINT1,
RIOK1, RIOK2, RIOK3, RIPOR1, RMC1, RMDN1, RMDN3, RMND1, RMP64, RNASEH1, RNASEH2C, RNF10, RNF114, RNF123, RNF138, RNF139, RNF14, RNF168, RNF169, RNF20, RNF207, RNF214, RNF34, RNF40, RNF41,
RNF8, RNFT2, RNH1, RNPEP, RO60, ROGDI, RP9P, RPA1, RPAIN, RPF1, RPGR, RPIA, RPL14, RPL32P3, RPLP2, RPP14, RPP30, RPRD1B, RPS19BP1, RPS29, RRAGB, RRAGD, RRP12, RRP15, RRP1B,
RRP8, RSBN1, RSPH3, RSPRY1, RSRC2, RTCA, RTCB, RTF1, RTF2, RUNDC3A, RUVBL1, SACM1L, SAE1, SAFB, SAFB2, SAP130, SAR1A, SARS1, SART3, SAV1, SAXO2, SBDSP1, SCAF4, SCAND2P, SCAP,
SCCPDH, SCGB2B2, SCN4B, SCRN3, SCYL1, SDAD1, SDF4, SDHA, SDHAF2, SDHAF3, SDHAP2, SDHAP3, SDHB, SDHD, SEC11A, SEC16B, SEC22C, SEC23B, SEC24C, SEC31B, SEC61A1, SEC61A2, SEC61B, SELENOF, SEM1,
SEMA7A, SENP1, SENP2, SEPTIN4, SERAC1, SERBP1, SERTM1, SET, SETD1B, SETD3, SETD7, SETDB2, SEZ6L2, SF3A3, SF3B2, SFXN3, SGPP1, SGSM2, SGSM3, SHANK1, SHB, SHFL, SHLD1, SHLD2, SHQ1,
SIKE1, SIN3B, SIRAL2, SIRT2, SIRT5, SIRT7, SKIC8, SLBP, SLC10A7, SLC11A2, SLC12A6, SLC12A8, SLC16A1, SLC16A10, SLC18B1, SLC22A5, SLC25A17, SLC25A25, SLC25A28, SLC25A32, SLC25A33, SLC25A37, SLC25A39, SLC25A40, SLC25A51,
SLC25A53, SLC27A4, SLC2A11, SLC2A6, SLC2A8, SLC30A5, SLC30A6, SLC30A7, SLC31A1, SLC33A1, SLC35A3, SLC35B1, SLC35B4, SLC35E2B, SLC37A1, SLC37A3, SLC39A13, SLC39A14, SLC3A1, SLC41A3, SLC43A2, SLC45A4, SLC49A4, SLC4A1AP, SLC5A4,
SLC5A8, SLC71A1, SLC7A6, SLC9D1, SLIRP, SLK, SLU7, SLX4, SMAD4, SMARCA4, SMARCA5, SMARCC2, SMARCE1, SMG1P5, SMG1P6, SMG5, SMG9, SMIM19, SMIM7, SMIM8, SMS, SMURF2, SNAP23, SNAPC4, SNF8,
SNHG6, SNN, SNRNP200, SNRNP40, SNRNP48, SNRPA1, SNRPB2, SNRPC, SNRPD1, SNX2, SNX30, SNX31, SNX4, SOCS4, SOCS5, SOCS6, SOCS7, SOD2, SPAG1, SPDYE3, SPG21, SPIN3, SPPL2B, SPRING1, SPRTN,
SPRY2, SPRY3, SPRY4, SPRYD7, SPTBN2, SPTLC1, SPTLC2, SPTSSB, SPTY2D1, SRA1, SRD5A1, SRFBP1, SRGAP2-AS1, SRPRA, SRPRB, SRSF1, SRSF4, SS18L1, SSBP4, SSR1, ST3GAL2, STAC2, STAG3L4, STAG3L5P-PVRIG2P-PILRB, STAM,
STAM2, STAMBP, STARD3, STAT3, STAT6, STAU1, STK24, STK3, STK36, STPG1, STRADB, STRAP, STX10, STX18, STX1B, STX2, STX3, STXBP4, STYXL1, SUCLA2, SUCO, SUFU, SUGP1, SULT1A1, SUMF2,
SUPT5H, SUPT6H, SUPT7L, SUPV3L1, SURF4, SUSD6, SYCP2L, SYNCRIP, SYNGAP1, SYNRG, TAB1, TACC2, TAF11, TAF12, TAF1B, TAF1C, TAF3, TAF4B, TAF5L, TAF6, TAFAZZIN, TALDO1, TAMM41, TANGO2, TAPT1,
TARDBP, TARS1, TAS2R10, TATDN1, TATDN3, TBC1D22B, TBC1D30, TBC1D31, TBC1D9B, TBCCD1, TBCE, TBCEL, TBPL1, TBR1, TC2N, TCEA1, TCP11L1, TCTN1, TDG, TDRD6, TDRD7, TDRP, TENT4B, TESC, TET2-AS1,
TFDP1, TFRC, TGFBRAP1, TGS1, THAP12, THAP2, THAP4, THAP6, THAP9-AS1, THOC7, THOP1, TIAL1, TIGAR, TIGD7, TIMM17A, TIMM23, TIMM23B, TIMM50, TIMMDC1, TIPRL, TLK2, TM9SF2, TMED5, TMED8, TMEM120B,
TMEM127, TMEM128, TMEM134, TMEM138, TMEM143, TMEM161A, TMEM161B, TMEM167B, TMEM169, TMEM184B, TMEM184C, TMEM192, TMEM231, TMEM234, TMEM242, TMEM248, TMEM254, TMEM259, TMEM33, TMEM38A, TMEM39A, TMEM43, TMEM50B, TMEM62, TMEM63B,
TMEM68, TMEM72-AS1, TMEM8B, TMF1, TMOD3, TNFRSF21, TNFRSF25, TNFSF13B, TOB2, TOMM70, TOP3A, TPCN1, TPCN2, TPI1, TPP1, TPR, TPRA1, TPRG1L, TPT1, TRAF7, TRAP1, TRAPPC10, TRAPPC11, TRAPPC2, TRIM4,
TRIM46, TRIM69, TRIP4, TRIQK, TRIT1, TRMO, TRMT1, TRMT13, TRMT1L, TRMT2B, TRMT44, TRMT61B, TRMU, TRNAU1AP, TRNT1, TRO, TRPV1, TSC2, TSEN2, TSLIG3B, TSPAN31, TSPOAP1, TTC21A, TTC23L, TTC39A,
TTC5, TTC7A, TTC8, TTL, TUBA4A, TUBA8, TUBG2, TUBGCP2, TUG1, TUSC2, TUT7, TVP23A, TXLNA, TXNDC11, TXNDC15, TXNL1, TYW1B, UBA5, UBAP1, UBAP2L, UBE2G1, UBE2L3, UBE2Q1, UBE2Q2P2, UBE2V2,
UBE3B, UBFD1, UBLCP1, UBN1, UBOX5, UBXN2A, UBXN7, UCHL5, UEVLD, UFM1, UFSP2, UGCG, UGGT1, UHMK1, UMPS, UNC45A, UNC50, UNK, UPF2, UPF3B, UQCRB, UQCRC1, UQCRFS1, UQCRQ, URB1,
URGCP, USF3, USP10, USP2, USP20, USP3, USP30, USP36, USP39, USP40, USP42, USP8, USPL1, UTP20, UTP4, UTP6, UXS1, VAMP1, VAMP3, VAMP4, VAMP7, VAPB, VAV2, VCF1, VHL,
VIPAS39, VIPR1, VIRMA, VKORC1L1, VMA12, VPS26A, VPS33B, VPS37A, VPS37B, VPS39, VPS4B, VPS51, VPS52, VRK3, VTA1, VWA5B2, WAPL, WARS1, WASHC2A, WASHC2C, WASHC3, WASHC5, WBP11, WDFY1, WDHD1,
WDR18, WDR20, WDR25, WDR3, WDR35, WDR36, WDR43, WDR44, WDR48, WDR5, WDR75, WDR82, WDR89, WDTC1, WTAP, XPC, XPO5, XPOT, XRCC4, XRRA1, XXYLT1, XYLB, YAE1, YARS1, YEATS4,
YIPF1, YIPF4, YIPF5, YJU2B, YPEL2, YPEL5, YTHDC1, YTHDF1, YTHDF2, YTHDF3, ZBED5, ZBTB11, ZBTB21, ZBTB35, ZBTB40, ZBTB49, ZBTB5, ZBTB7A, ZC3H15, ZC3H7A, ZC3H7B, ZC3H8, ZC4H2, ZCCHC10, ZCCHC4,
ZCCHC9, ZCWPW2, ZDHHC13, ZDHHC18, ZDHHC5, ZDHHC6, ZDHHC8, ZFAND5, ZFP14, ZFP2, ZFP30, ZFP69B, ZFP90, ZFR2, ZFYVE26, ZFYVE27, ZMAT2, ZMAT3, ZMPSTE24, ZMYM5, ZMYM6, ZNF112, ZNF133, ZNF135, ZNF146,
ZNF189, ZNF195, ZNF197, ZNF224, ZNF226, ZNF236, ZNF252P, ZNF253, ZNF260, ZNF264, ZNF273, ZNF276, ZNF280B, ZNF283, ZNF30, ZNF302, ZNF318, ZNF326, ZNF329, ZNF331, ZNF346, ZNF347, ZNF382, ZNF410, ZNF420,
ZNF429, ZNF431, ZNF44, ZNF440, ZNF449, ZNF487, ZNF490, ZNF496, ZNF510, ZNF511, ZNF516, ZNF528, ZNF529-AS1, ZNF544, ZNF546, ZNF547, ZNF559-ZNF177, ZNF561, ZNF566, ZNF567, ZNF568, ZNF569, ZNF583, ZNF585B, ZNF592,
ZNF594, ZNF595, ZNF596, ZNF605, ZNF606, ZNF611, ZNF626, ZNF664-FAM101A, ZNF69, ZNF692, ZNF7, ZNF709, ZNF714, ZNF717, ZNF721, ZNF746, ZNF75A, ZNF75D, ZNF767P, ZNF770, ZNF785, ZNF786, ZNF791, ZNF793, ZNF800,
ZNF81, ZNF84, ZNF875, ZNF883, ZNF92, ZNG1A, ZNG1B, ZNG1F, ZNHIT6, ZSCAN16-AS1, ZSCAN23, ZSCAN25, ZSWIM8, ZUP1, ZYX

Down-regulated or lower (9):
- CHRM3 (cholinergic receptor muscarinic 3)
- GABRA4 (gamma-aminobutyric acid type A receptor subunit alpha4)
- GABRB1 (gamma-aminobutyric acid type A receptor subunit beta1)
- GRIA4 (glutamate ionotropic receptor AMPA type subunit 4)
- GRM7 (glutamate metabotropic receptor 7)
- KCNT2 (potassium sodium-activated channel subfamily T member 2)
- RXFP1 (relaxin family peptide receptor 1)
- SPOCK3 (SPARC (osteonectin), cwcv and kazal like domains proteoglycan 3)
- ST6GALNAC5 (ST6 N-acetylgalactosaminide alpha-2,6-sialyltransferase 5)
